Organism: Homo sapiens
Source: Human Phenotype Ontology gene annotations

Genes with this phenotype in their diseases (2):
- ARL3 (ARF like GTPase 3): Joubert syndrome 35 (OMIM:618161, 1/4)
- SLC7A7 (solute carrier family 7 member 7): Lysinuric protein intolerance (ORPHA:470, occasional)

Further genes annotated to more specific terms (14):
- ACP5 (acid phosphatase 5, tartrate resistant)
- ANTXR1 (ANTXR cell adhesion molecule 1)
- BSND (barttin CLCNK type accessory subunit beta)
- CLCN5 (Cl-/H+ antiporter 5)
- GBE1 (1,4-alpha-glucan branching enzyme 1)
- MUC1 (mucin 1, cell surface associated)
- NDUFAF6 (NADH:ubiquinone oxidoreductase complex assembly factor 6)
- NPHP1 (nephrocystin 1)
- NPHP3 (nephrocystin 3)
- NPHP4 (nephrocystin 4)
- PKHD1 (PKHD1 ciliary IPT domain containing fibrocystin/polyductin)
- PTPRO (protein tyrosine phosphatase receptor type O)
- REN (renin)
- SLC37A4 (solute carrier family 37 member 4)

Phenotype: Renal fibrosis
Renal fibrosis is the consequence of an excessive accumulation of extracellular matrix that occurs in virtually every type of chronic kidney disease.
Identifier: HP:0030760
Synonyms: Kidney fibrosis
Parent terms: is a Abnormal renal morphology
Child terms with annotated genes: Tubulointerstitial fibrosis (14)
